# CAPN10-AS1

Organism: Homo sapiens
Source: miEAA, NPInter mature

microRNAs (2):
hsa-miR-299-3p hsa-miR-362-5p
